Organism: Caenorhabditis elegans
Source: WormEnrichr library RNAi Phenotypes WormBase 2018
Set type: genes associated with a phenotype

Genes (11):
- cyb-3 (G2/mitotic-specific cyclin-B3)
- cye-1 (G1/S-specific cyclin-E)
- dao-5 (Nucleolar protein dao-5)
- gpr-1 (G-protein regulator 1)
- gpr-2 (G-protein regulator 2)
- let-99 (Protein let-99)
- lin-5 (Spindle apparatus protein lin-5)
- npp-1 (Nucleoporin Nup54 alpha-helical domain-containing protein)
- rsa-1 (Serine/threonine-protein phosphatase 2A regulatory subunit rsa-1)
- ruvb-2 (RuvB-like 2)
- zyg-11 (Early embryogenesis protein zyg-11)

Set: P1 aster defective early emb WBPhenotype:0001113
